Organism: Homo sapiens
Source: ChEA3 tissue library, urinary
Content: genes co-expressed with the factor in samples of this tissue

Co-expressed genes (300):
ZNF969P, RNF103, FER1L5, ZC3H6, NYAP2, THAP9, RP11-680E19.1, RP11-52B19.10, VENTX, SRARP, SLC25A34, ARHGEF38, XKR5, METTL21EP, OAZ3, RP11-506B6.7, ZNF19, COX20, ZNF345, RP11-33B1.1, PEX5L, SBF2, RP11-6B6.3, SCIMP, RP1-283E3.4,
LRRC74BNL, AC156455.2, TMEM191C, RP11-848P1.9, DUSP19, RSU1P2, AC093642.5, BPIFB9P, SIGLEC10, CCDC200, RSPH10B, ARMH1, RP11-6L6.2, KCNJ13, IFT38, TMEM231, GUSBP2, SPECC1L-ADORA2A, RP11-466F5.6, LRIG2, AAMDC, AC025335.1, C10orf143, RP11-345P4.6, KIAA1614,
ZNF154, CHFR, RP11-364B6.2, MRLN, ST3GAL6, P2RX7, CD33, RP11-551L14.4, RP11-849H4.2, ZNF383, C2orf92, SLC50A1, ZNF101P2, RP11-507M3.1, DNAL1, CH17-472G23.2, SLC68A1, ZNF891, RP11-480I12.9, ZNF876P, AC007040.11, SLC71A3P, MRPS31P5, TCTN2, LRP2BP,
RP11-226E21.4, CRIPTOP6, PGA4, RBM48, ATP6AP1L, LILRA5, TPTE2P2, SLC19A3, LINC01347, ZNF595, ISLR2, RSPH10B2, HSD17B13, SUGT1, SLC25A51, LRRC7, EFCAB11, RP11-10G12.2, UBE2Q2P1, BMS1P1, CROCCP3, RP11-244E17.1, METTL6, SLC9B1, ZMYND10,
CCDC158, FAM153CP, THUMPD3, CHRNB2, SLC25A18, FRRS1L, HERC2P4, TMEM209, HMGN2P46, BCLAF3, ZC3H12B, TPTE2P6, RP3-449O17.1, PKD2L2, RP11-553K23.2, ADAMTS7P4, DPY19L4, TTC5, PDE11A, GTF2IP7, HSD3BP5, SUGT1P2, ZC3H10, GNRHR, FAM184B,
CTD-2026D20.3, AC129778.2, EPB41L4A, ZNF785, RFTN2, SUGT1P3, SSUH2, GPR37L1, DFFB, SUZ12P1, GTF2IP12, TERB2, ADRA1A, TMEM169, ZNF761, RP11-894J14.5, RP11-483G21.3, TNFRSF13C, MYOZ3, NSUN3, RP11-820K3.3, NUDT3, PSMD10P2, LRRD1, ZNF286B,
RP11-597D13.7, WASHC2EP, RP11-815J4.6, SSTR2, ZNF583, AMD1P4, CH17-385C13.2, PLGLB2, TBX4, UBE2Q2P2, ZNF765, AP4B1, CARD14, YIPF4, KCTD6, ARIH2, RP11-597G23.1, FAM153A, NANOS1, NUP210L, SEPTIN7P2, SPMIP3, INPP5B, CCDC32, ALG1L2,
RP11-212P7.1, ZNF596, RP11-310N16.1, MAP3K19, ABRAXAS1, FBXO24, MTND1P10, HAPSTR1, UBE2L5, TRIM61, RP11-353N4.5, RP11-490K7.4, SEC22B, HYCC2, PA2G4P4, LASP1NB, NICN1, SHISAL2A, KRABD4, DUSP28, PPIEL, PIGL, AC005154.7, SHQ1, MITD1,
CREB1, ING5, CATIP, ANKRD20A17P, MDS2, HNRNPA1P35, PNLIPP1, ACYP2, DRC8, TMPRSS11BNL, SERHL2, DDX50P1, ZNF578, PMCHL1, CTSLP2, CNTN4, MTCO3P21, PAPOLG, DTWD1, SKINT1L, RPL23AP18, ART4, RAB28P5, NLRP11, APOBEC3A,
AC027612.3, TSPAN10, SEC14L4, VENTXP4, PRORSD1P, ST3GAL2, RASGRP3, YWHAQP5, UBOX5, MLIP, TYW5, DET1, C3orf86P, RPL23AP23, NANOGP1, CENPBD1P, TNFSF14, ZNF605, RP11-755J8.1, CH17-478G19.2, CCL16, NANOG, RAD9B, CHST12, PRR23C,
ZNF674, LRRC37A5P, SYNPO2L, RP11-101O6.2, CD160, ZNF660, CTD-3105H18.18, XX-CR54.1, NCBP3, RP11-495P10.10, NKAPP1, DCP1A, CTD-2349B8.1, ZNF713, GRM6, KRT18P7, TM2D1, RP5-961K14.2, AK9, ZSCAN2, GREB1, LILRA2, TIMM23B, CRIPTO3, TIRAP,
THAP6, SMIM8, RP11-681L4.2, FAM161B, AC092798.2, RP11-1223D19.1, PIGBOS1, PUS10, AGBL4, AC010886.2, OCLM, CD22, SMIM31, SCAND2P, STPG4, GATAD1, IRGM, SLC25A16, RP11-229P13.2, PLGLB1, GABPB2, SMG1P7, AC092933.4, RP3-499B10.3, RP11-646I6.3

Transcription factor: ZKSCAN7 (zinc finger with KRAB and SCAN domains 7)
